Organism: Homo sapiens
Source: Harmonizome dataset DISEASES Experimental Gene-Disease Association Evidence Scores 2025
Set type: disease
Association: gene-disease associations by integrating evidence from experimental studies
Measurement: genetic association by data aggregation from genome-wide association and other genetic association studies

Genes (1020):
HLA-DQA1, ABCG2, PKD2, HLA-DRB5, BTNL2, HLA-DRB1, HLA-DQB2, HLA-DQA2, HLA-DRA, TSBP1, SPP1, PTPN22, RSBN1, BCL2L15, AP4B1, DCLRE1B, HIPK1, PHTF1, SLC2A9, KCP, IRF5, TNPO3, WDR1, CCR6, GPR31,
STAT4, STAT1, SLC17A4, SLC17A1, SLC17A3, IL23R, IL12RB2, ACAD10, ALDH2, C1orf141, REV3L, ZNF512, KRTCAP3, FNDC4, NRBP1, GCKR, IFT172, IL12B, H2BC1, H2AC1, NRXN2, SLC22A11, MAPKAPK5, TBX2, BCAS3,
TBX4, TNFAIP3, SLC22A12, TRAF3IP2, FYN, RTKN2, RCC2, PADI3, PADI4, PADI6, ARID5B, HLA-B, HLA-C, ANKRD55, UBLCP1, AFF3, PPM1K, NOTCH4, CTLA4, HLA-DOB, CUX2, BLK, FAM167A, FLNC, ATP6V1F,
PPM1G, CDH22, NCOA5, CD40, SLC12A5, GLUD1, SHLD2, SLC17A2, CEP250, C20orf173, UQCC1, GDF5, NFKBIE, SLC29A1, POLR1C, AARS2, SLC35B2, TMEM151B, CAPN11, HSP90AB1, DRC5, SPATS1, LOC107985101, CDC37, ZGLP1,
ICAM3, TYK2, ICAM5, ICAM4, ICAM1, RAVER1, MRPL4, PDE4A, FDX2, NUTM2A, ANXA6, TNIP1, CCDC69, GPX3, MAGI3, REV1, RBPJ, NAA25, HECTD4, TRAFD1, REL, PUS10, RANGAP1, EP300, CHADL,
L3MBTL2, LONRF2, MTX1, KRTCAP2, DPM3, CLK2, TRIM46, EFNA3, EFNA1, MUC1, SLC50A1, HCN3, SCAMP3, THBS3, SPRED2, PTPN2, ACTR2, SAMM50, SULT4A1, PNPLA3, PNPLA5, PARVB, TSLIG3B, RASGRP1, ICOS,
PSMD5, TRAF1, C5, PHF19, TTC34, MMEL1, HES5, TNFRSF14, PANK4, PRXL2B, COL11A1, CCL19, CCL21, CCL27, GALT, IL11RA, PHF24, RPL3, SYNGR1, TAB1, SDF2L1, UBE2L3, YDJC, RIMBP3C, CCDC116,
PFKFB3, R3HDM2, INHBC, INHBE, ARHGAP9, GLI1, MARS1, MLXIPL, VPS37D, TBL2, BCL7B, BAZ1B, DNAJC30, STX1A, BUD23, GLT8D1, MRLN, NEK4, CCDC6, ITIH1, ITIH3, SLC16A9, GNL3, SPCS1, PAPOLG,
PLCH2, TGFA, ADD2, TMEM187, MYL2, CCDC63, IRAK1, RENBP, MECP2, HCFC1, ITIH4, PBRM1, MUSTN1, STIMATE, CD28, OR9A4, CLEC5A, TAS2R38, MGAM, ASTN2, TRIM32, PPIL2, YPEL1, CNTNAP2, SLC4A10,
DPP4, PHETA1, DDA1, ANKLE1, BABAM1, ABHD8, USHBP1, NR2F6, GTPBP3, OCEL1, PLVAP, MRPL34, MVB12A, BST2, ANO8, CCDC194, SUPT3H, LTBP1, OLFM3, ERP29, TMEM116, COG6, ALDH1A2, POLR2M, SLC35D1,
DCTN3, RPP25L, SIGMAR1, ARID3C, ART4, MGP, C12orf60, ERP27, SMCO3, PDE6H, ARHGDIB, SMIM20, SFMBT1, RFT1, HFE, PAPPA, H1-6, H1-4, H1-2, H2BC5, H2AC6, H4C2, H2BC3, H2AC4, H4C3,
H4C4, H2BC4, B4GAT1-DT, GPHRA, RNF115, PDZK1, CD160, CXCR5, DDX6, BCL9L, CDCA4, IL2RA, RBM17, IL15RA, PLD4, AHNAK2, CEP170B, CLBA1, SEH1L, MEGF9, CDK5RAP2, PRDM1, ATG5, RUNX2, FILIP1,
EEPD1, LMX1B, ZBTB43, PPIP5K2, OPN1LW, JMJD4, ZNF678, SNAP47, PSMB9, PSMB8, TAP1, TAP2, WWP2, CCNI2, IL13, KIF3A, RAD50, IL4, SEPTIN8, SMG7, RGL1, NCF2, APOBEC4, ARPC5, TNC,
TNFSF8, FBXW2, SERBP1, PSMG2, CEP76, TAGAP, RSPH3, WBP11, AAGAB, SMAD3, ATXN2, SH2B3, TAF3, GATA3, RAD51B, TNFSF4, PEX13, SLC22A5, SLC22A4, P4HA2, IRF1, AQP10, UBAP2L, HAX1, IL6R,
ATP8B2, IRF8, RILPL2, CDK2AP1, SBNO1, KMT5A, ANXA3, FRAS1, COL27A1, ANKRD52, CNPY2, APOF, KIF12, IL23A, ZNF618, TIMELESS, COQ10A, AMBP, MIP, CS, PAN2, STAT2, DNLZ, SNAPC4, CARD9,
INPP5E, SEC16A, PMPCA, GPSM1, ENTR1, CCDC187, GSDMA, GSDMB, ORMDL3, IKZF3, ZPBP2, LRRC3C, TRIM38, H1-1, H3C1, H4C1, DNMT1, S1PR2, NOS2, LYRM9, RUNX1, POU5F1, HSPBP1, IL11, TMEM150B,
SHISA7, UBE2S, COX6B2, ISOC2, TMEM238, BRSK1, TMEM190, RPL28, KMT5C, C19orf85, AVPR2, NAA10, ARHGAP4, L1CAM, EPHA10, YRDC, C1orf122, INPP5B, MANEAL, MTF1, SLC37A1, UBASH3A, RSPH1, TFF1, TFF2,
TMPRSS3, INPP5D, DGKD, ATG16L1, SAG, LIF, OSM, HORMAD2, AHI1, RASGRP2, SF1, PYGM, SLU7, PTTG1, C1QTNF2, GSDMC, SLC35B3, CLEC18A, ETS1, FLI1, FAM53A, BRAP, TMEM129, TACC3, FGFR3,
SLBP, CASP8, CASP10, FLACC1, CCR1, CCR3, KIF21B, CAMSAP2, GPR25, INAVA, RFX3, GLIS3, ERG, NAB1, GLS, NEMP2, IL5, FNDC1, TDRD10, UBE2Q1, SHE, TSPAN33, SMO, AHCYL2, ABHD6,
STH, MAPT, NFAT5, KANSL1, NQO1, NOB1, PLCL2, HLA-DOA, COL11A2, HLA-DPA1, HLA-DPB1, SLC60A2, NOTCH1, RAB5B, RPS26, CLIC4, DGKA, IKZF4, PMEL, ERBB3, CDK2, RUNX3, SUOX, PYM1, LY6G6C,
AIF1, LY6G6D, NCR3, TNF, CLIC1, APOM, BAG6, LST1, LY6G5C, LY6G5B, DDAH2, CSNK2B, GPANK1, LY6G6F, NFKBIL1, ABHD16A, MSH5, LTB, LTA, PRRC2A, C6orf47, MPIG6B, PRKCQ, DDIT3, DCTN2,
MBD6, KIF5A, C6orf136, NRM, DHX16, TUBB, FLOT1, PPP1R18, IER3, MDC1, NKD1, CYLD, NOD2, SNX20, PRSS38, PDE2A, CDC5L, STARD10, ARAP1, GRID2IP, ZNF316, ZDHHC4, ZNF12, ZNF853, LRRC43,
DIABLO, IL31, B3GNT4, BCL7A, MLXIP, PFKL, TRPM2, ABCA5, MAP2K6, AIRE, LBH, DNMT3L, ICOSLG, YPEL5, CFAP410, OMG, NF1, FAM25A, ADIRF, GRINA, EPPK1, PARP10, PLEC, OPLAH, SPATC1,
SIPA1, RELA, MAP3K11, KCNK7, FAM89B, EHBP1L1, LTBP3, SCYL1, ZNRD2, PCNX3, SMG6, HIC1, FOXP1, TNFSF11, PCLO, STAG1, CD226, DOK6, RTTN, ZNF438, C4B, CHST12, AGER, ATF6B, TNXB,
TTYH3, AGPAT1, GRIFIN, PBX2, RNF5, PPT2, LFNG, IQCE, C4A, EGFL8, PRRT1, GPSM3, BRAT1, CYP21A2, FKBPL, SDHB, PADI2, ATP13A2, LNPEP, CRADD, ERAP1, ERAP2, DYNC1I1, SLC25A13, CNTN5,
RIN1, RPAIN, KLC2, TRAK2, C1QBP, SLC29A2, CD248, B4GAT1, NUP88, STRADB, DHX33, YIF1A, PACS1, TMEM151A, RAB1B, PRKCH, RABEP1, GLI3, BRMS1, CNIH2, TSEN15, COLGALT2, RNF32, PTHLH, KLHL42,
MANSC4, RPGRIP1L, FTO, KCNQ1, ZC3H12D, LRRC18, WDFY4, GINM1, KATNA1, PPIL4, JAZF1, HDAC9, LRIG3, CD27, SCNN1A, TAPBPL, LTBR, VAMP1, PLEKHG6, TNFRSF1A, TESC, RNFT2, FLNB, HRK, FBXW8,
DNASE1L3, EOMES, B9D2, OLFML3, AXL, EXOSC5, HNRNPUL1, B3GNT8, TGFB1, TMEM91, CCDC97, BCKDHA, TMEM191C, CCDC91, SLC25A28, NKX2-3, LIX1, SDK1, NCOR2, ZNF664, RFLNA, MARS2, PLCL1, TBC1D10A, CCDC157,
BOLL, RFTN2, RNF215, CRTC3, PEX1, CDK6, SF3A1, RBM48, FAM133B, IQGAP1, CASTOR1, ILF3, KRI1, SLC44A2, AP1M2, CDKN2D, QTRT1, DNM2, LRP2, DHRS9, BBS5, ACTN1, MYBBP1A, ZFP36L1, PELP1,
SPNS2, ALOX15, GGT6, SMTNL2, IL20, MAPKAPK2, IL19, IL10, DYRK3, RPP14, PXK, HTD2, FCRL1, FCRL2, FCRL3, MPHOSPH9, MRPS28, TPD52, PPP1R3B, LETM1, BMP5, HMGCLL1, TBCA, SNX13, DGKQ,
IDUA, TMEM175, GAK, SLC26A1, RNF212, FGFRL1, AP3B1, KCTD20, PXT1, PADI1, ETV7, CFLAR, PNPLA1, BNIP5, BUB1, ACOXL, NUTM2E, SFTPD, NIPAL1, TXK, CNGA1, GABBR1, HLA-G, HLA-F, MOG,
ZFP57, LDLRAD3, KCTD17, PRR5L, TRAF6, RAC2, IL2RB, SSTR3, C1QTNF6, TMPRSS6, COMMD9, CELF2, SMIM23, FGF18, NPM1, GOT1, GABPB1, USP50, USP8, IFIH1, FAP, GCA, DAGLA, TMEM258, FEN1,
RAB3IL1, FADS1, FADS3, FADS2, MYRF, STAMBPL1, FAS, ACTA2, FCRL4, STRA6, SEMA7A, CCDC33, CYP11A1, BCL2L12, NOSIP, ADM5, RCN3, FCGRT, SCAF1, CPT1C, RRAS, PRMT1, IRF3, PRRG2, PRR12,
CKAP5, ZNF408, F2, ATG13, ARHGAP1, SLAIN2, TEC, ACOX2, KCTD6, FAM3D, FAM107A, PTPN11, RPL6, RPH3A, SPTBN2, H2BC7, RBM4, RBM4B, H2AC8, H2AC7, H3C4, H4C5, H2BC8, ZNF300, DCTN4,
IRGM, SMIM3, UPK2, MCL1, TARS2, CLIC6, PRPF3, ACSM1, ACSM3, ECM1, VPS37C, ACSM2A, ACSM2B, RPRD2, KCNE1, BACH2, ADAMTSL4, CD5, PGA3, PGA4, PGA5, RCAN1, MEPE, IBSP, PIGV,
ARID1A, CXCR4, KLF5, PIBF1, IQUB, SENP6, PLA2G2E, TMCO4, RNF186, OTUD3, NFATC1, ATP9B, PRDX6, UBE2Q2, NRG4, FBXO22, MAPK14, MAPK13, IKZF1, SLC26A8, DUSP22, EXOC2, IRF4, TTC33, IL21,
DRD4, SCT, CDHR5, HRAS, TMEM80, DEAF1, RASSF7, ADAD1, LRRC56, EPS8L2, PHRF1, IRF7, IL2, LMNTD2, FAM76B, NACA2, LRRC32, EMSY, AP5B1, RNASEH2C, SNX32, RAMP3, KAT5, CFL1, OVOL1,
ZNF107, IL3, LEF1, ZNF680, CSF2, HADH, ACSL6, XRCC2, ACTR3B, PSMD3, ELN, LIMK1, LAT2, EIF4H, IGSF3, CD2, INPP1, MFSD6, HIBCH, SKP1, TCF7, VDAC1, B3GNT2, COMMD1, MEN1,
MAP4K2, EHD1, ATG2A, CDC42BPG, RSL1D1, SNN, MMP9, TXNDC11, ZC3H7A, CLDN23, CCRL2, CCR2, CCR5, LTF, ZSCAN12, ZSCAN9, ZKSCAN3, ZKSCAN4, ZSCAN26, PGBD1, NKAPL, ZSCAN31, CLNK, PDGFB, CSF1,
AHCYL1, LYPLAL1, PER3, TNFRSF9, PARK7, UTS2, H2BC10, H1-3, H2BC9, H4C7, H3C7, H3C8, H4C6, H4C8, H3C6, CCDC71L, KPNA4, ARL14, PSMG1, BRWD1, CD83, RNF182, TCAP, PNMT, NEUROD2,
CDK12, PGAP3, PPP1R1B, STARD3, GRHL2, NABP1, CAVIN2, TOMM7, STEAP1B, IL6, TMEM50B, DNAJC28, IL10RB, IFNAR1, IFNGR2, CD200R1, CD200R1L, ZNF365, SLC28A3, NTRK2

Gene list: Arthritis
Arthritis (from Greek arthro-, joint + -itis, inflammation; plural: arthritides) is a form of joint disorder that involves inflammation of one or more joints. (Experimental Factor Ontology, EFO_0005856)
